# GOBP_INTESTINAL_EPITHELIAL_CELL_DIFFERENTIATION

Organism: Mus musculus
Source: MSigDB 2026.2.Mm, GO biological process

intestinal epithelial cell differentiation

Members (29):
Cdx2, Il6st, Cdh1, C1galt1, Klf5, Gata4, Dicer1, Prdm1, Hif1a, Ptk6, Mir7-2, Mamdc4, Gata5, Gsdmc2, Src, Yipf6, Spdef, Mir7-1, Arx, Sav1, Yap1, Hoxa5, Tlr9, Mir203, Gata6,
Cbfa2t2, Tigar, Nkx3-2, Tmigd1

Exact source: GO:0060575
